# PMC9314400-41467 2022 31950 MOESM12 ESM.xlsx-C1FB non-DM DEGs-Unnamed 0 DMPK

Organism: Homo sapiens
Source: Enrichr library Rummagene kinases
Set type: gene sets mined from supplementary tables of open-access papers
Resource: https://rummagene.com/

Genes (673):
HSPB6, PPP1R12B, TGM2, SRD5A2, IGFBP6, ANKRD37, RHOBTB3, B2M, ATF3, TSPYL1, FKBP5, BCL6, MSX1, TLE5, ARHGAP28, JUNB, MLF1, EPS8, SPARCL1, EMP1, SRF, MATN2, FBLN5, POLE4, H4C11,
GSN, SOD2, RWDD1, MMP19, PPP1CB, KERA, AMD1, TRIB1, EZR, MTUS1, PRXL2A, ADH1C, H4C14, NOP53, TCEAL1, NAV1, DNAJB4, EIF3G, CA3, MYOC, MT2A, NACA, H3-3A, TNXB, MFAP5,
GBP3, HBD, SLC38A2, NEXN, PDCD4, RBMS3, BRI3, ELL2, LMCD1, LEPR, PI15, CNN1, CNN3, DST, RGS5, GALNT1, PI16, H4C5, PPDPF, LAMB2, DUSP8, GADD45G, TBX3, DDX3Y, DDIT4L,
CXCL14, AFF4, IRF2BPL, DEFB1, HLA-DRB4, GLIPR1, IRF1, ITPRIPL2, TUBA1A, RAB13, MDK, ITPKC, RSPO2, PIM1, SAV1, PRELP, GBP2, CEBPA, ARHGAP20, PARM1, ATP5MJ, HSD11B2, HEXIM1, EEF1B2, ELOB,
EGR3, HES1, GADD45A, SIX1, MT-ND1, RORB, SMYD4, FERMT2, PPL, RACK1, FAM53C, SORBS3, ATP1A2, HOXA10, ECM1, CDC42EP4, EBF1, CLEC11A, GCHFR, PYCARD, HNRNPA0, NCOA7, S100A13, GSTM1, PTGFR,
ZBTB16, H4C2, S100A6, FAM133A, CRIP1, COL18A1, AOC3, SYT1, HLA-DRB5, SH3BGRL3, LMNA, SAA1, B4GALT1, TRIM38, CSTB, APOC1, PPP2CB, PHLDA1, IMP3, SPON2, MIDEAS, CCN5, TGFB2, EGR2, ANXA2P2,
SELENOP, PDE4D, TSPAN3, NR4A3, DENND2B, SRSF5, CCN2, SULF1, SPARC, H2AZ1, RGS3, TIPE3, GATD3, MRC2, MT-CO1, DDX17, MAP1A, COMP, TRAPPC2L, TUBB, CRELD1, GPX4, H4C8, TAGLN2, CD79B,
PLEKHO1, PER1, SERPINF1, PTGS2, C1R, PDGFRL, CHD1, SCARA5, SYNE3, TPM2, PCOLCE2, EGR1, GBP1, NDUFB7, MAP1LC3B, H4C4, STAT3, KLF5, NAV3, PDE8B, BAG2, CALD1, FST, NFIA, PLP2,
CSRP1, CHPT1, ARPC1B, AQP1, PID1, KLHL15, TSC22D2, RASSF9, CPE, PTN, CCNG2, XBP1, SYNPO2, COL6A3, NPR1, NET1, RAD21, ENPP5, LDHA, IFI27, S100A10, SOX4, HOOK1, HLA-DRB1, SYNE1,
ASS1, MYADM, MFAP4, VIT, SC5D, TOP1, UBE2S, RSL1D1, PLAC9, IL17D, MT-ND2, IGFBP7, FGF10, PLEC, TCEAL9, LGALS3, RANBP3L, IER3, DDX3X, GEM, ADAMTS1, VIM, APOE, PCDH9, UBALD2,
DDX5, COL1A1, SCUBE2, CYCS, TRIM9, HSPE1, SERTAD1, G0S2, LTBP2, YBX3, MYH11, LPAR1, TMC5, PHACTR2, TMEM165, LSM2, FILIP1L, SNCG, MYLK, CHMP1B, CBR3, MAPRE1, GLUL, CEBPD, EMP3,
SIRAL2, B3GNT5, DUSP1, BDKRB2, NPC2, EDF1, RAMP2, SLC19A2, PGM2L1, LSP1, PHGDH, BMPER, SBDS, ZNF503, KANK2, FSTL1, KCTD12, KLF4, VEGFB, GOLGB1, AKAP9, HSPA5, ZFAND5, PLIN1, MT-CO3,
TOMM7, OLFML2B, S100A4, RRAS, AKAP12, PXDC1, SLC25A37, ID2, ENO1, ANKRD35, H3-5, ACKR3, NFIX, LTBP1, IGFBP5, TSPO, APP, DDR2, HBA2, UBC, ACAA2, GPX1, CAVIN1, AIF1L, TXNDC16,
H4C13, IFI27L2, KLF7, PERP, GAS6, UBE2D3, HBA1, BHLHE41, H4C3, PGM5, GXYLT2, NR4A1, MYL12B, ATP2B1, KLF10, CDKN1A, EFNB2, ACTA2, RAB34, MGP, CCND2, TRA2B, CAPG, ARGLU1, AK1,
UAP1, SOCS3, MRPS26, APOD, ID1, PDLIM3, ZFHX4, CLTA, ITGBL1, FEZ1, DDX24, REXO2, MAT2A, CPM, FIBIN, RAB11FIP2, ZNF644, STC1, TXNIP, ENPP1, PNRC1, TSPAN8, PLXDC2, RHOB, TMED5,
BTG2, NUDT4, ARL2, TRIM47, FN1, CFL2, FTL, N4BP2L2, COL14A1, HCFC1R1, CSRNP1, CD74, AHNAK2, ANXA4, PLA2G2A, HIF1A, NFKBIZ, GADD45B, PFDN5, SORBS2, PDE4B, AMER2, UGCG, ODF2L, FOSL2,
LRP1, PPM1L, COL4A5, SLC25A25, DRAP1, PDLIM2, NRIP1, IRF2BP2, HSD11B1, PGRMC1, PDGFRA, THY1, CRIP2, PSMB6, CEBPB, WEE1, DYNLL1, CYBRD1, THBS1, MIDN, XAF1, FBLN2, TNFRSF12A, SFPQ, ARID5A,
MYL12A, ARL4A, ADH1A, PHLDA3, PDE4DIP, AKIRIN1, MT-ND5, SPRY1, LRRN3, LDLR, CCL2, LIFR, STMN1, CRISPLD2, TXN, CLIC1, CD9, FZD7, S100A11, RFLNB, MT-ND4, FTH1, RARRES1, TGFBR1, MGLL,
BEX3, KLF9, ARID5B, H4C9, LRRFIP1, ADAMTS6, IGF1, IGFBP4, BGN, INTS6, CD248, NPNT, DDX21, NR1D1, HTRA1, HLA-DRA, ZFP36, LBR, CCDC80, PDK4, TLE4, CRABP2, NME4, BTG3, KLF2,
PIK3R1, LMOD1, ARF6, COL15A1, VCAM1, CREB5, DUSP5, NR4A2, FOSB, CILP, SQSTM1, OSR1, S100B, PCDH18, ZFP36L2, TIPARP, FAS, PRRX2, EMCN, GAS7, BZW1, PALLD, COMMD6, SMARCA1, VCL,
TRA2A, UBE2B, EEF1D, GPNMB, TMEM215, VEGFA, KLF3, MAFF, C1QTNF1, HSPA1B, TPM1, SESN3, EOGT, PLPP3, RGS10, PRDX5, SARAF, MAP1LC3B2, IGSF21, H4C16, PPP1R15B, ADH1B, FOS, ERRFI1, NECTIN2,
OASL, PKM, TMEM100, BLVRB, PTGDS, TSPYL2, TMEM176B, RARG, NOVA1, FAM133B, CES1P1, CHST2, PAM, TAGLN, HMCN2, SLC2A3, SPOCK3, CFH, PGF, TSPYL6, H4C1, HOXA13, GABARAPL3, NAMPT, BCL2,
ZBTB21, MCL1, SLC2A14, H4C12, MT-ND3, PRSS23, VMP1, CREM, CSRP2, JUND, PAK3, TFPI, MARCKSL1, ZYX, DACH1, PRKAR1A, CCNL1, ACTN1, IER5L, DNAJA1, H4C15, ADGRL3, RBM39, TOPORS, MT1X,
MYO5B, LTBP4, RASL12, ACTG2, CNN2, PRRX1, RTN4, LRRC17, NRDC, CNTN4, PEMT, CITED2, CCN1, MT-CYB, CYP1B1, TMEM140, NFIL3, ITGA5, C3, HEY1, SPATS2L, GABARAPL1, SRSF7, HAS2, RERGL,
ETS2, HBB, ZFP36L1, CUTA, SAA2, NEGR1, SOD3, HLA-DRB3, UBA52, LRRN4CL, EIF5, SAT1, ADM, ACTB, COPRS, MT-ND4L, CES1, GPC4, CYGB, TIMP2, CD34, DLX5, MT-CO2, EIF1, ANXA2,
CAVIN3, ZBED3, SSR3, TNXA, DPT, TMSB10, NR2F2, NDRG2, BBLN, GAS1, PPP1R15A, PLCL2, PER2, EVA1B, BTG1, CLU, HSPG2, YBX1, DDIT3, BBX, LIMA1, KLF6, SERTAD4, CCDC71L, TMEM176A,
SON, COL4A2, RASD1, RB1CC1, GADD45GIP1, MAGED2, MT-ATP6, EPAS1, GSTM5, FGFR2, DUSP6, TPM4, CXCL12, HS3ST1, AHNAK, STX12, H4C6, PHLDB2, SMOC1, MRPS34, ACTG1, IFI27L1, EDIL3

Study: PMC9314400
